# familial hypobetalipoproteinemia 2

Organism: Danio rerio
Source: Alliance of Genome Resources disease annotations
Evidence codes: IEA electronic annotation

A hypobetalipoproteinemia that has material basis in homozygous or compound heterozygous mutation in the ANGPTL3 gene on chromosome 1p31.

Associated genes (4):
- angptl3 (angiopoietin like 3): implicated via orthology, IEA based on ANGPTL3 (Hsa)
- apoba (apolipoprotein Ba): implicated via orthology, IEA based on Apob (Mmu)
- apobb.1 (apolipoprotein Bb, tandem duplicate 1): implicated via orthology, IEA based on Apob (Mmu)
- apobb.2 (apolipoprotein Bb, tandem duplicate 2): implicated via orthology, IEA based on Apob (Mmu)

Identifier: DOID:0111061
Synonyms: ANGPTL3-RELATED CONDITION; Fhbl2; Hypobetalipoproteinemia, familial, 2; HYPOLIPIDEMIA, FAMILIAL, COMBINED
Parent terms: is a hypobetalipoproteinemia
